Organism: Homo sapiens
Source: Harmonizome dataset JASPAR Predicted Human Transcription Factor Targets 2025
Set type: transcription factor
Association: target gene-transcription factor associations predicted using known transcription factor binding site motifs
Measurement: association by computational motif search

Genes (2500):
H4C15, H2AC11, H3C7, AKAP17A, GYG2, PRR20E, ZKSCAN3, SFTPA2, FAM25G, AKR1C1, CHURC1-FNTB, MRPL37, CRIPTO3, GLT6D1, DDX18, COPS5, CHGA, ZNF185, OPN1MW3, SLC22A7, KRTAP6-1, CFAP73, PCNX4, VPS72, CREB3L4,
ANGEL1, SLAMF9, PGAP1, OR14A2, OR2T6, MMP12, DKK4, NLRP4, PMPCB, PXDNL, ZBED1, DHRSX, PPP2R3B, OTUB2, SYNE2, IL33, CLCA2, ASCL4, LRRC28, N4BP1, DCUN1D1, IL9R, NDRG4, CENPS-CORT, SMR3B,
PPIAL4E, SPDYE8, ZNF479, ZNF24, MYH15, MPZ, MYZAP, IQCF1, SBDS, PMEL, RGPD3, CABP5, ZNF547, CDC73, HECA, CD163L1, GABPB2, SOCS4, TRAPPC8, CD180, SMARCAL1, CDCA4, DHX34, TCEAL7, ACTBL2,
ADH7, SLC38A1, EPAS1, KLC3, POLR1B, TMEM247, KRTAP4-8, FAM236C, SERPINA6, C1D, IL36G, OR6K6, OR51E2, OR51C1, COX7B2, OR4F15, GLIS3, ATAD1, GPD2, KRTAP5-7, SLC35B3, RAD17, SERPINA9, IL17F, RGPD1,
CXXC1, NPM1, PINX1, SLC19A1, RBPJ, CMSS1, ZNF22, OR10A6, UBE2B, DUSP28, FKBP15, EIF5AL1, SPATA7, TMEM219, ZNF212, SUV39H1, BPY2B, BPY2, GPHRA, LINC02268, IL15, OR4K5, LZTS1, NLRP8, TNFAIP6,
TAAR1, TRAPPC3L, DEFB103A, FZR1, TTC23, APOH, MGAM, BPNT1, TOMM40, H3-5, TINAG, P4HA3, CRLF2, NT5C1B-RDH14, RNF7, NRXN1, NANOS3, GZMB, LBP, SSBP1, SPAG4, OR7D2, OR4F17, NLRP1, RNF212B,
DNPEP, CHCHD2, CYB5R2, DUSP12, RFX1, CDC42SE1, RIMBP2, TLR4, IL31RA, TBC1D26, ZC2HC1B, ATP7A, PGK1, MOGAT1, AMOTL1, ZNF138, TMIGD3, ASB15, ZXDB, CASP14, KRTAP2-3, SCYGR2, VASP, CNOT6, SPATA31D4,
SPATA31D3, RHOJ, CDH19, SLC41A3, ANKRD20A1, SNAPC5, ZNF548, YTHDC2, REP15, KCTD18, KIFAP3, SERPINA2, SPINK6, CCM2, RNASE7, ZNF630, F2RL2, XAGE1A, SGK3, CAV2, GAPDHS, TBC1D3G, POTEF, PFKFB2, CSF1,
PADI1, CEP95, DISP1, KRT17, BBC3, CPM, CLCN3, FHL5, GDNF, ETDB, UGT2B15, ZC3HAV1, CTR9, OR11H1, OR11H12, SIRT4, ARL17B, KLF18, GTF2IRD1, TAGLN2, OR4D1, UBXN10, ANK2, CSNK1G3, ZNG1F,
ANKFN1, MICALL1, CHD1L, LENG8, TTK, TEX50, FAM110A, SCG5, ATF7IP2, DUT-AS1, OR11H7, CBY2, ASDURF, GABARAPL1, VIT, ZC3H3, DIDO1, OR6S1, TMEM39B, CYLC2, ROPN1B, LONP1, LRRC74A, CDKL3, SH3GL2,
FETUB, GSTO2, SPX, LOC100996750, PCDHGC5, BDNF, NUP35, PCNP, RNF141, ARSH, SPATA2, HPCA, PTRH2, CLEC1B, TMPRSS4, SEMA4C, HTR3A, ANTXRL, PCDHB15, SCGB1D4, OR9I1, EYA1, THAP3, PRAMEF26, RBMS2,
ODAPH, FUBP3, MGP, SPATA12, DIO2, P2RX3, SLF2, TAC1, TRIM22, SRI, PLAAT1, PLAC8L1, ST18, RASSF6, KRTAP9-1, PNKD, ARHGAP19, RNASE1, OR13C2, PLG, IL20, UGT3A1, SLC6A18, SMIM20, TNS4,
ZNF197, NTNG2, KRT31, SRFBP1, OR10K1, CDH15, CASP1, LORICRIN, FPGT-TNNI3K, MAP4K2, UBC, GPR15LG, CRHBP, SOAT2, AMZ1, SPAM1, USP25, IST1, CIBAR1, GALP, MAPRE1, ENTREP1, KRTAP10-11, ACKR4, ARSG,
ATP10B, PDE8B, RAB11A, SYS1, LGMN, PPIAL4G, PPIAL4H, CAPZA2, ADAMTS13, TEX13D, DPH3, STRADB, TDRD3, AADACL2, VTA1, HDHD2, TSPAN6, NSUN7, CYP3A7-CYP3A51P, SPDYE18, CLPP, ABCC1, CHMP5, EFCAB3, MLPH,
NAPSA, IL36R, IL26, PRR23D2, SLC23A1, GNE, CARD16, IGFLR1, MX1, ROS1, FMC1-LUC7L2, PVALB, TTF2, LGALS3, ATG101, PVRIG, BBS2, GYPE, SLC31A1, EID2B, NOX1, PCYOX1, ADRA1B, KLK10, PCDHGA11,
H2BC4, CD163, N4BP2L1, NBPF19, PELI2, GSTA5, VCX2, UGT2B4, PLAAT2, OR52J3, KCNF1, TEX36, BRIX1, GARIN5A, EMC10, GPR3, CSF1R, HTATIP2, ACAD9, PDCD1LG2, NEU2, NUF2, MAGOHB, EXOG, NAB1,
ELOVL5, SRRM5, TMEM144, DGKB, KRTAP21-3, CTAGE8, MYOCOS, UBE2E3, GPR87, NOLC1, N4BP3, LPXN, WFDC3, DNTTIP1, BBOX1, PI15, P2RX7, PRAMEF11, ORMDL3, PLPP6, CNN1, BTNL2, WSB1, KRTAP10-12, RNF182,
TRIM6-TRIM34, TNFSF11, OR52B2, SLC36A2, DAW1, MRPS16, UBAP1L, TEDDM1, GABRR3, TFEC, TAAR9, ITGB1, MUL1, FOSB, CAPZA3, PLCZ1, ZNF562, TMEM39A, ZNF512, NOL6, SPACA4, OR4N4, OR4N4C, SCIMP, RBM3,
NEK1, TAF11L11, CD84, CD22, ABCG1, CCL8, IGF1, ENTHD1, AASDH, KRTAP4-5, IGFL1, SPATA31H1, UBA5, RPRD1A, WBP2NL, UGT2B28, TM2D1, ABCC2, EMP1, CHMP4B, FABP9, GATB, ANKRD22, MRGPRX2, DDX42,
POT1, LGALS9C, CD200R1, OR2B3, CENPW, GIMAP1, GIMAP1-GIMAP5, MCM10, TPRX2, SLC38A3, H2BC15, ZNF146, ZBED3, KRTAP5-4, IAPP, FGB, CSDE1, IBSP, APOBEC2, TRMT9B, CYLC1, BFAR, PARN, LGALS12, TMEM209,
GCC1, SNRNP200, WBP11, FSHB, SULT1C4, DMD, SAXO5, THUMPD3, SRGAP2, PEF1, LTN1, DNAH1, MSR1, BMP10, OR5AN1, OR10X1, BDKRB1, PRPF38B, XPOT, SLC25A36, TRIM26, SIGLEC11, ZNF217, RPS3, TRPC1,
MRPL45, SLAMF7, NKIRAS1, OR6K3, NUP107, EPHB3, ATP6V0A1, OTOL1, RPP14, HTD2, DTNA, MAGEB5, KRTAP2-2, RBM23, PTH1R, AZIN1, BRIP1, RPAP3, ITIH2, C1QTNF2, LRRC53, GPR141, PBX1, HOXC10, KRTAP4-9,
PRRG4, SLC15A5, CAMKK1, CECR2, PLEKHF2, HTR3E, FKBP2, SLC22A14, ZNF226, BPIFA3, LAP3, TMPRSS11D, CCNB1IP1, SLC46A1, KPRP, HSD17B13, TAS2R4, GPC6, BRCA2, MAGEB2, BIRC2, ERCC1, OR13A1, PP2D1, SRP72,
CATSPER1, SFTA2, SLC25A23, STMN4, SLC47A1, RNF138, SPEM3, EIF4B, WASH8P, GPR42, LDHA, IFIT3, SERTM1, PPIP5K2, KLHDC8B, FMO5, SYNGAP1, CD68, CFH, ANKRD37, COA6, AFF1, ZNF429, OPN4, OR1J1,
OR4D9, ATP13A3, IL2RB, PSMD12, GZF1, HGD, BTBD19, KIF20B, ZNF510, TNFSF13B, KLHL8, ACTN2, TRMT10A, MTTP, FUT5, HSD17B3, AGXT2, CUBN, PRSS23, SP2, KRTAP10-7, PLEKHM2, ZNF268, CCDC172, YIPF1,
ITFG2, AKAP4, CLCF1, ACR, ZNF41, WFDC9, SLC25A21, RTN4, PNLIPRP3, CCDC54, CCDC183, CCDC70, OVCH2, KRTAP6-3, PRAMEF10, ISCA1, KCTD11, REG1A, SCARA5, RNF112, LILRB1, CBLN2, FAR1, CAPN7, GPR149,
ANAPC16, C3AR1, SEPTIN2, RLF, PRAMEF8, PROCR, ZFP37, ANKS4B, CHIC1, DGUOK, SLC35B4, APEX1, NME2, EDDM3B, ZNF614, TMEM273, OR10H4, PAEP, EMCN, IFIT1B, LIN28B, RPUSD2, PCDHA9, KLF9, VSIG2,
RERGL, PRPF19, RPL17-C18orf32, RRN3, KRTAP19-8, SLFN14, METTL14, LRRN4CL, OSGEP, MUC22, NLRP11, UTY, PTPMT1, TMPRSS7, TRIM49, TREM1, OR13C5, KNL1, SPANXD, ASPSCR1, DDHD2, VAC14, PSMA7, TSR2, PTGFR,
MCAT, LIPH, UTS2, DNM3, ADCYAP1, DEDD2, DHDDS, IQCJ, FGFBP2, TSSK1B, IFNA6, SH3D19, LY6K, NMBR, FOXK2, C1QTNF1, DEFB131A, OXNAD1, A4GNT, DRC11L, TMPRSS11F, NPPC, PMS1, PSORS1C1, SMAD4,
CLK4, ST3GAL4, RBAK-RBAKDN, SOD3, DCDC2B, FAM209B, RNF223, SRD5A3, PPIAL4D, PLSCR5, DCAF11, VCY, PPP1R10, SELENOP, GFM2, PIWIL3, DEFB116, OR5T3, SPACA7, TMA7B, OR51F2, SYT14, OCM2, CCRL2, PATE3,
TOPORS, GNG10, OCEL1, CXCL10, SEC24D, FSTL5, TMPRSS11B, MAGEL2, SPRR3, PPIL3, P2RY13, APCS, DEFB129, NOX5, DEFA4, TMPRSS11E, CDC20B, DNALI1, CNDP2, CDC42EP1, COPS2, NPEPPS, SLC36A3, KLRC4-KLRK1, FGFBP1,
UFC1, RBMXL3, IL3, SLC30A3, NACA2, GREM1, MS4A7, MS4A14, IDS, MRO, CNKSR2, MRPS35, SMCO3, MYH10, MKRN2OS, PAAF1, IQCJ-SCHIP1, ODAM, OR4L1, ELOF1, PALMD, SLC39A8, TREML4, ARTN, LCE7A,
PDE4C, VN1R5, OR1B1, MNDA, ZFP42, NHLH2, BTBD16, UGT2B7, FUT2, ZNF136, RNF133, SEPTIN14, PTPN6, ZNF891, ZNF10, TNMD, UGT1A7, CARHSP1, DNAI7, NEK9, CLDN14, PAFAH1B1, ZNF84, CCL3, IL36B,
LRIG3, PTP4A1, TMC3, RUNX1, MEPE, OR12D1, S100A2, OR52E5, COA4, TMEM38A, CMC4, VPS13A, PHGDH, GNRH1, CRYGS, VGLL4, PTTG2, GGA1, AGXT, SPACA3, CSP2, PSMB11, CCDC149, OR4A16, MAP1LC3A,
VSTM1, PLOD1, THOC3, DEFB104B, VEPH1, SPATC1, CEP44, ZNF506, SLC22A10, ASCC1, LOX, MTHFD1L, CHURC1, VCX3A, COPS3, SPAG5, DCAF8L2, CLTC, EVI2B, NMRK2, FAM24A, OSBP2, ZFHX4, CFLAR, IARS1,
SAA2, QTRT2, EPGN, POMGNT1, NIPSNAP3A, EREG, CALCB, FFAR4, SUPT20HL1, KDM6A, OR4Q3, TELO2, FICD, TARP, VCX, OSTN, TPSB2, AZIN2, SLC39A13-AS1, SULT4A1, ATP9B, RND3, ISG15, SLC41A2, ANAPC10,
ARIH1, IRF2-DT, DST, OR6A2, RSL24D1, RNF44, CCDC121, ADNP2, ZNF184, ITPKC, ZBTB21, H3C13, GTF2H1, HPS5, ABCE1, RBM14-RBM4, HAUS5, TIPRL, RIMS1, KRTAP12-2, STAM, ACD, PARD6A, OR51T1, ACOX3,
CXCL17, NRBF2, PRAMEF6, VN1R2, WDR12, NBEAL1, MGLL, PMCH, FXYD2, CCDC198, PPP1R15A, ZFP91, OGT, OR2C3, ABCA12, IL19, PGK2, NAT8, ISX, NMUR2, RABIF, CEP85L, CACNA1D, REELD1, CFAP44,
SMCO2, SCOC, BECN1, NAA15, MMP7, NR1I3, BET1, ADIPOR2, IZUMO1, PTMS, TAS2R39, ERMP1, CPNE8, TGFBR1, PLAU, CYB5B, SMLR1, PPP2CA, ARL14EPL, PPM1B, STRA6, OR9A4, SBSN, HSFX2, DYNLT4,
GREM2, MRPS23, PADI4, TECPR2, CINP, MBLAC1, COLEC10, RGS2, OR3A1, NDUFB6, IPO5, APOBEC1, PDE7A, NPIPA5, DESI2, CDK5RAP3, REG3G, SYNPO2L, PRR5L, IRGQ, RNPEPL1, LMTK2, HNRNPH2, LILRB4, ACRV1,
KRTAP9-2, SLFNL1, PRAMEF4, KCNV1, CIMIP7, POGLUT1, GTF2E2, TUBB3, PPDPFL, ATG13, SPDL1, DNAH8, FMR1NB, GARIN1B, BTNL3, CAPN2, MS4A5, SSU72L2, SSU72L1, SSU72L4, MRC1, RIPK1, MPIG6B, TMEM260, COLGALT1,
DHX36, TGIF2LY, TGIF2LX, H2AB2, CST9L, LELP1, PCDHA5, KIF5A, LGR5, APPL2, INO80B, OR4M2B, CDC5L, MAFG, WASF2, GNPDA1, RNF148, SLTM, TMPRSS15, ZNF485, MED28, CBR3, INTS7, DTL, HBP1,
PSMA6, NTRK1, TRIB1, EIF1B, PBK, OR5W2, MFAP2, PHF24, STAP1, CLDN18, ATAD3A, ZNF623, CCL20, AIG1, HADH, ZNF511, NUP133, SPRR2D, NDUFA2, CSNK1G2, FASLG, BLTP1, OR10H3, NREP, ZFHX3,
SAP30, NOL10, AGAP4, ODF1, MRPL54, ZC3H11C, JADE1, CTAGE9, CTAGE6, PEMT, MIURF, SPINK7, PCED1B, MRPL55, RNASEH1, ACTR1B, PNLIPRP1, SNX15, SIGLEC7, SLC28A1, SLMAP, GALNT5, KBTBD8, TDRD15, TRIM5,
OR56A3, ATP6V0A4, MYNN, ADGRG3, CREB5, KRTAP19-4, COL10A1, DEFB103B, NIP7, GSTM4, ZNG1A, HFE, KRT33B, OR56A4, CIC, SPATA31D1, SPINT2, ZSCAN5B, AVEN, PI3, PRPF4, CDC26, SCPEP1, NOX3, PNN,
SPACA5, PTPN20, ANKRD42, OR2L3, CXCL8, FDX2, AMPD3, TNFSF14, ZNF713, RPSA, UTP23, PYY, NAGS, EPS8L3, PDE7B, BCL2A1, ZNHIT1, OR8D4, GIMAP6, ARF4, KRTAP4-11, SLC2A9, CDRT4, SPRR1A, ECH1,
PORCN, NPIPA2, ICE1, ZNF473, NEK10, TAFA2, NLRC4, OPN3, CPB2, DNAJC12, CORO7-PAM16, MPP4, GABRR2, ASAH2, SIAE, SCGB2A2, FAM90A1, IL1A, REXO2, DDX27, HILPDA, HTN3, LY6G6F, OR51Q1, SSU72,
RGPD2, LYPD1, GPR6, AGR3, ICA1, BAZ2A, ADAT1, PILRA, CBLL1, COBLL1, PTPN11, IL24, ALKBH7, MAN2B1, WDR83, GIN1, RSPH1, SRPX2, GCLC, SELENOK, OR5D14, GSG1, TRIM75, SLC44A5, KRTAP19-1,
FEZF2, TFG, OOSP2, RNF10, FRMD4A, LAMTOR3, SNTN, ATG5, HDX, HAPLN1, LIAS, RPL9, DCBLD1, TRIM15, OR56A5, IZUMO2, OR2B11, PHACTR1, TAL2, ATPAF2, ABCF3, OR8J1, ZAR1L, BSN, KCNA2,
CLN8, CPA6, TBC1D3K, TBC1D3E, FAM170A, ECM1, CD79A, BIN3, HAUS4, ZNF513, MPP7, ENDOG, MAGEA6, SERPINB11, KRTAP21-1, BLOC1S3, SEC24C, BLOC1S2, GLYAT, RAB11FIP3, HLA-DOB, SPATA19, GJC3, CHIA, CEACAM18,
PANX3, TOMM34, DCHS1, HYAL4, MPZL3, UTS2R, OTULIN-DT, F11R, SLC26A7, VWA3A, RBM22, INHBE, ZNF175, KRTAP9-8, CLEC4E, WDR26, WNT16, FAM236A, ZNF486, SERPINH1, CABS1, AKR1C2, MROH7, C1QTNF9, TRAF1,
PRM3, KRTAP9-3, GTSF1L, ATP6V1C2, PPP2CB, ATP2C1, FCRL6, IKZF3, C4BPA, SLCO2B1, OR56B1, DLC1, SLC61A1, VPS33A, FSCB, RGL4, CSRNP3, TSPYL6, NKIRAS2, ASTL, CCDC200, ROBO4, XCL1, ZNF678, PCSK6,
SNPH, PKIB, SERINC1, TGFBR2, PRMT9, PPM1A, TAF11L7, PTP4A2, FRMPD2, MAGEA3, PCDHB6, HLA-E, IFT88, SMARCA2, KRTAP5-2, OR52E4, FAM177B, MSANTD3-TMEFF1, ARHGAP33, FCRLB, PIK3CG, CCL15, UBASH3A, SSX1, LUZP1,
KLRC3, NHERF2, CFHR5, PRAMEF15, PYDC2, FAM110B, CRNKL1, TRIM49D2, ECRG4, REG3A, TH, OR4C46, BSND, TRPV3, OR10R2, SCML1, IQCF2, STEAP1B, SLC35G2, WNT1, MS4A4E, TNFSF8, UBE2U, BCL11B, MED30,
H2BC12, FANCD2, AARD, ESM1, TSLIG3A, LRRC8C-DT, TINAGL1, TMEM106C, RIMKLB, ULBP3, TRIB3, GDI2, SIRPA, KRTAP8-1, SLC20A1, CFAP45, RIC8B, SYP, CLEC2A, TMPRSS2, PCDHB1, OR5D16, TXN2, TMEM252, BPIFA1,
PICALM, LIPJ, ACSF3, CATIP, TMEM175, MX2, OR5AR1, DAPK2, SNRPA, IL10RA, TXNDC9, KDM1B, TPMT, IYD, COL5A2, ADCK5, TNP1, PCMT1, PCCB, NDUFA7, FLG, LMBR1L, ABHD16A, NR4A3, KRTAP20-4,
IMPACT, SOFU1, PRPS1L1, CASP4, CHCT1, CDNF, HSBP1, M1AP, SIDT1, KRTAP9-7, LNX1, MFAP4, NIPSNAP2, PPFIA1, LRRC2, E4F1, UBQLN3, KRTAP9-9, NECTIN2, SPATA31A7, SPATA31A5, SPATA31A6, NAA16, KLKB1, ING4,
OR4K15, PNLIPRP2, OR6C76, RNASEH2A, CDYL, FHIP1A, DUSP22, GORASP1, IFT27, BCO1, SEMA3C, TAF3, OARD1, OR5L1, PMP2, KRT28, ANKHD1-EIF4EBP3, THOC6, COQ4, BCL2L2, CHAMP1, SPANXN1, ORMDL1, PRMT1, STXBP1,
ST8SIA5, OR4K13, SPTA1, KLHL22, NQO2, TBL1XR1, APOBEC3C, PLAC9, DCTN6, HPX, INTS8, TMEM81, CYSTM1, ARHGEF10, KRTAP9-4, NDUFB4, CIITA, MFAP5, NPIPB11, OR52E2, GOLGA6L2, BUB1, PIKFYVE, USP38, GTF2IRD2B,
ZNF764, TBATA, TCF3, OR5AS1, SKA1, NEO1, TMEM92, ZNF527, LCE2A, CKS1B, SHC1, ITPR3, TMSB4X, SIRPB1, ZNF334, GSDMC, USP8, FDCSP, TLN1, PIGA, TBC1D3I, OR4K1, KIAA1210, GNAS, NUCKS1,
DUXB, SHQ1, EIF2AK4, PSMC2, SSU72L5, CPNE6, TCTN1, ATP6V1E2, AASDHPPT, MALSU1, OR4D10, NPRL3, CXXC5, POLR2M, NCAN, PRKDC, MCM4, VAMP4, VCY1B, ENAM, TBL1X, GNRH2, ZNF92, B4GALT3, ARHGAP9,
ARL4D, DENND4C, VKORC1L1, CNDP1, PDP2, STXBP5L, EAF1, ZNF536, MCL1, MT1HL1, EXOSC3, RTF1, HLA-A, HSPA14, MSANTD7, DEPDC1, TBC1D17, ASB17, BCO2, KRT35, MYRFL, HSFX3, MAGEB6B, RPL6, THRAP3,
TMEM207, PIK3C2G, HBZ, AKAP12, NDUFA6, FCAR, TNXB, DUS4L-BCAP29, GYPC, SLC45A2, GALNTL5, SMPD1, UBR4, TDO2, CDK5RAP2, CDC16, XAGE5, MOGAT3, KRTAP20-1, ZNF83, OR5AK2, ZNF34, SP8, TRIM51G, BEST4,
SUPV3L1, PLD3, KCNJ9, TAC4, CEP89, FAAP24, ZNF845, OR2J2, DPEP2NB, HBS1L, ING3, GRM1, PLPPR5, SLC2A3, FBXO8, UCN, NCR3, UBE2V1, OR2F2, CD80, NEIL1, HAL, PHEX, OR13D1, MRLN,
ZNF800, EML4, FMO1, RAB2B, TAFA4, TRIQK, OR1L4, BCAS2, PRDX4, STK4, LRPPRC, PSEN1, OR4C5, GPNMB, LRRC70, ATP23, MAP7D1, INTS9, CDH17, DCTN4, OR2G2, OR8K3, CFTR, TMEM222, OR5D3,
FEZ2, ZBTB42, IL22RA2, CCDC186, GUCY1A1, LHX4, OR1M1, MINDY4B, ANKDD1B, CEACAM16, PPP4C, MBL2, ASMT, ATP1B4, SFI1, CXCL9, SLC29A1, RNF17, NIF3L1, PPP6R3, MAGIX, MRPL40, ACTL7B, CPXM2, CTSH,
ZKSCAN2, CEP295, TMEM225, PDCD2L, IL20RB, DPEP1, SLC22A13, NDUFB7, PCDHB13, OSBPL2, SIK2, PSMD11, CCL5, ATAD5, ENTPD4, CRISP3, P2RY12, OR52A5, SNX16, BLCAP, CCDC174, VBP1, FBXO17, LOC102724652, TTBK1,
GTF2I, GGACT, BEND2, CMPK1, ELMO2, NUBP2, CAPNS2, SPACDR, USP36, IL38, TAS2R41, SPDYE11, SPDYE12, OOSP4A, ZNF154, DNAJC18, EPX, RERG, CSF2RA, PLA2G4B, BZW2, SPDYE17, SERINC3, PRDM1, MAGEB1,
TBC1D14, IFT81, ZNF705A, GFM1, EIF1AY, LYG2, SLC10A4, RPL41, PRR13, RIC3, MUC15, BEX2, SNAP47, RAB5B, RNF224, ANXA9, CIB3, CPLX2, PLB1, PECAM1, MRPS21, NSA2, SDF2L1, TRIM77, COX7A2,
KRT32, CENPI, IFRD1, MYO1B, RPL22L1, ZNF18, SHBG, ILF2, LRRIQ3, FPGT, SMIM35, PLEKHB2, TAFAZZIN, FLCN, MAGEA1, DOK1, UGT2B11, TPBG, TTC24, MAGEB6, GARIN1A, HCRT, ASB2, PCDHA1, GOLGA8K,
H1-7, VCL, TCEAL6, ZNF808, CEACAM1, NXF1, OR2Y1, AMPD2, OR7C2, ADCY10, SULT1E1, THAP5, PNPLA8, LILRA6, SLC16A7, SELENOF, TMEM169, SPANXA2, ARPC1B, MICAL2, TACR1, OR4F3, ADAMTS10, AUNIP, R3HDML,
IREB2, NRDC, GNL3L, RPS6KL1, STK40, WDR37, RNGTT, OR13J1, PPIAP39, SLC7A2, NEU4, ASAH1, TMPRSS13, ALAS2, DBNDD2, XYLB, PPT1, MRPS17, GYS2, SPTLC3, GSDMB, LASP1, BPY2C, AQP3, ACVRL1,
DNASE1L3, DYM, OR51G2, OR11H4, PCK2, TNS2, AHSP, VCF1, DLGAP3, RPS10-NUDT3, DNAJC5G, HSFX1, MRPL13, LOXL2, TIMP1, WASHC2A, WASHC2C, IMPG1, CA5B, RFX3, OR1N1, ZNF366, CEP70, SMU1, ERLN,
ETNK1, PNRC2, S100G, OR2C1, PSMD8, CLDN12, RAMP2, DMTF1, MTCL3, FCGR1A, TCN1, KIRREL2, SLC35F2, RAB39A, SSX7, STK17B, SNRPC, OR5K4, UBE3C, TRIM40, NUP188, DOLK, NPRL2, PSMA8, OR5T2,
TNFSF15, PCDHB16, RCAN2, CATSPERT, CD37, MALRD1, LRRCC1, WNT5B, FYCO1, INSL4, DEFB105B, HLA-DQB2, FREY1, CCDC159, BHLHE22, RNASEK, CLEC1A, GBP5, CLIC3, LEFTY1, PM20D2, MITD1, MRPL30, OR2AG2, PKD2L2,
CLDN25, SERF1A, SERF1B, TREH, PDIA3, CTSB, TAF11L14, OR2J3, LGSN, CFHR2, URM1, GID8, IAH1, TNF, BNIPL, EID3, EPPIN, MBNL2, GTPBP1, TRPC6, RYK, NPNT, DDX60L, SERP1, SOX30,
SF3B1, PSG8, OR6P1, CCPG1, PIERCE2, MFN1, IFNL3, SCGB2A1, STK25, SLC46A3, SAXO1, RRAGA, CDC14A, B3GALT2, TAB2, ERP29, FEM1C, SNORC, COXFA4, VPS11, KRT72, CLCN5, ISG20L2, PRSS55, SPINT4,
CCDC80, TCHP, SPANXB1, EIF3C, CYP4V2, PCMTD2, SFRP4, ETFBKMT, DDI2, ZNF831, PAIP2, FPR1, ANXA8L1, ARHGEF26, OR52K1, SPG11, PRRT1B, MRAP2, SLC10A3, BMERB1, ARSF, BCR, ATF5, ESRP2, MAGEC2,
OR4A5, PPP1R42, PITRM1, FURIN, GNG8, GPAT2, GAGE12B, ANXA2, BACC1, SLC9A8, MYO7A, OR5B2, LIPN, PPP1R16B, SLC16A9, PSKH2, GORAB, CABLES1, TLDC2, TTR, C2CD4A, MTRES1, LIMS3, OR9Q1, TMEM225B,
P2RY8, CRYAB, RO60, RGS18, KCNH8, PSMC6, ITGA4, CD96, SETD4, FBXO3, OR10AG1, GSPT2, GALM, NAE1, PRDX5, ATP6AP2, UQCC4, DENND1C, KRT8, ARL13A, OR2AE1, PLEKHM3, DDX56, POMP, OR4D2,
GFRA1, MAVS, SNX21, TNNC2, EFHD1, ZNF660, ITFG1, LY75-CD302, MS4A3, CCDC18, LYZL1, COL28A1, MIPEP, DUT, MAGEA11, ZWINT, OXCT2, OR4C16, MLST8, MRPL51, SORBS2, PHF20L1, GNAT2, WTAP, RPL11,
WAC, GIPR, TAPBP, LRIT2, TGFB2, USP21, SLC20A2, OR11H6, H2AC21, IL3RA, UVSSA, RDH13, LRIT1, S100A7, PSME3, IGSF11, WDR62, LHFPL7, SOD1, ALG14, HSPB8, SMIM41, SMIM9, LEMD3, PLEKHG7,
GNAO1, H2BN1, OR2H1, OR11A1, ATF6B, ITGA10, CSRP1, SEMA6D, TRIM54, CRCP, CTHRC1, RFTN2, BTBD18, CLU, PKN1, SPDYE1, ESYT2, TRMO, FAHD2B, DUSP8, NOC3L, SARAF, ZNF367, DCSTAMP, PPP1R2C,
TET2, MTURN, ARG2, SPATA24, TSPY10, STK38L, GUCA1C, IL13RA2, ZC3H4, RNF166, CTU2, GIMAP4, CHEK2, MAS1L, SLC49A4, TBC1D25, LGALS7B, SLU7, RBM42, RRP1B, ZNF235, CLTB, ARRDC4, TMEM135, PRC1,
TM9SF4, SPDYE2, KLHL41, MOV10L1, RHOQ, FPR2, SLITRK6, RAB43, MTHFSD, LNC-LBCS, ARAP3, PFN2, VPS37B, NTS, DRICH1, LAG3, NME1-NME2, CLDND1, MED29, PAF1, SPDYE2B, RCVRN, CCR7, DXO, CDC25C,
CAPN11, PURB, NDUFA11, NOP9, NME1, USP17L1, IL7R, UGT2B10, RALA, TRIM55, STX12, SLC25A37, UGGT2, FAM187B, ZNF25, ZNF735, OR2M5, ARSI, DRAXIN, TMCO2, WDR82, TMEM156, BEND6, ARL6IP5, VGF,
CHI3L1, RFFL, MTHFD2L, JOSD1, OTUD7A, CSF2RB, METTL1, RIN1, KLHDC7A, METTL22, GOLGA8B, PIDD1, SEC14L1, GET1, HLA-G, NIPAL4, AHCYL1, SPHK2, RPL18, GPR107, DDX51, NOC4L, MYL6, ACTL7A, PNPLA4,
CHST11, RIT2, LRRC31, DGCR6L, ZDBF2, ZC3H18, MAGEA9, WDR17, TRA2A, DUSP16, UBE2S, OR51B6, GPN1, PWP1, MAOA, SLC25A45, NSMF, SNTB1, AGBL1, SCG2, L3MBTL3, UBE4A, GLMN, CASD1, REG4,
OR8G3, CCDC61, ZDHHC7, BNIP3L, SLC25A19, SCRG1, SLC9B1, ETS2, ZNF511-PRAP1, EFR3A, TCP11, WDR3, NOL12, UBAP1, GGPS1, SPATA6, METAP2, IGBP1, ENKUR, SOAT1, FER, ISL2, CLEC2D, MORN3, RNPS1,
HERC6, SLC9A1, RTL6, OR4C45, LRRN3, ERLIN2, TACO1, CDADC1, TRMU, CEACAM21, SLC38A8, MSANTD3, ARL6IP1, CD101, DDI1, CCN4, LCNL1, RANBP6, NUDT4B, KLHL38, MYCBPAP, TSC1, CMTR1, CLVS1, NUP42,
TALDO1, ATP6V0D2, PDHA1, ATAD3B, YAE1, MAP1LC3C, TMEM128, OR10H1, CFAP65, PARP11, ZFAND3, ALDH18A1, NF1, NAV2, TMT1B, PXYLP1, MMP1, TSPAN10, MRPS18A, RAB30, CRYBB3, SBF2, LAMA4, DCTN2, ZNF705B,
RPA3, SPAG1, OR51A2, CTAGE1, CDIP1, ABI1, AADACL3, CCDC73, NXPE2, DDX28, VPS35L, TTPAL, EZHIP, ZNF830, ADAM18, CD109, OR8B2, CLDN2, CHRNB4, CYP11B1, FSCN1, RARB, SLC25A41, HBD, MXD3,
TCEANC, SATL1, ZNF711, CHD9NB, IVD, RIOK1, CALD1, SLC2A14, CCDC152, GALR3, TEKT5, FGL2, LCE3B, SH2D1B, CYP3A5, SRBD1, EGLN2, TNFRSF11B, ZNF529, DNAJC10, GPD1L, SIGLEC16, LARP7, HOMER1, CHTOP,
SEC61A1, CTSW, FARSA, EXOSC9, DDX19A, NFIB, GPATCH2L, FGF13, MPP3, KRTAP12-1, DMKN, SND1, FFAR3, TRA2B, DUS3L, SEPTIN7, MPG, XKR6, FCRLA, SRXN1, RHAG, ASXL1, ADAM30, CCIN, GRAMD4,
OVOL3, MARCHF2, CIROP, ABCG2, HMGCLL1, PRDM9, RTCB, MMACHC, ARAP2, AKR1B15, ARHGEF2, ANKAR, TNFRSF19, OR52N1, HSFY1, ACCSL, IGFBP2, BGLAP, ADNP, AGRP, ATG9B, ACOT1, SLC13A4, POLG2, MYOF,
OR10A5, FAM216B, PATE4, DCDC2, LSP1, OR2B6, FAM124B, RP1L1, FN3KRP, MANEAL, PLCD3, TAS2R30, METTL4, NDC80, TRIM61, ULBP1, ASB9, KIAA0319L, PDE4A, KCTD6, ANKRD61, OR4K14, CEBPB, DUSP14, PARP2,
SDC2, IFI44, LCE2D, TMEM150B, MMAB, MVK, ZSCAN21, DNAI1, LCA5, GSTP1, SGCD, APOL3, PABPC1L2A, SCN3B, KCNJ1, RAB3A, LYST, CD209, NARS2, PGAP4, OR4C6, ZBTB11, OR5BS1, SPATA31G1, CST8,
WARS2, NAIF1, HCAR3, HCAR2, MID2, JUN, HNRNPCL4, GZMM, SSU72L3, AMDHD2, HRCT1, SGPP2, ADGRF1, ACTN4, NUDT15, SUCLA2, OSTC, ESAM, TXLNB, DPP6, CPA5, PHTF1, IGLL5, ZNF426, PCDHGA2,
TM4SF19, THAP9, TUBG2, WDR70, GP6, TMEM205, SLITRK5, CDH10, KCNG1, ZFYVE26, EEF1AKMT3, FERMT1, PTPRU, NOL4, CAMK4, GRID2, CDKL1, GLOD4, MRM3, CCNI, CCL7, SLC35C1, CDCA3, MTMR11, CRACR2A,
OR2G6, YOD1, CYP2A6, TAS2R10, OR1A1, FIGNL1, IRAK3, CD82, NDUFV2, CEP164, PSAPL1, CEP41, SNAP25, THBS2, AJAP1, ECM2, CBY3, GPSM2, TGM7, IL18, CYTH4, MAP3K20, PRKCB, LY96, PACRG

Gene list: FOSL1::JUN
Link: https://jaspar.elixir.no/matrix/MA1128.2
